# HNF1B (HNF1 homeobox B) (part 4 of 4)

Organism: Homo sapiens
Source: GTRD 20.06
Method: at least one ChIP-seq meta-cluster of the factor in the promoter, -1000 to +100 bp from the transcription start site

Bound genes, continued:
MIR3143, DNM1, ING3, ZNF473, EHBP1, ZNF205, RBM33-DT, NDUFAF3, LRP1, SNRPA, ENSG00000256377, SLC24A1, HOTAIRM1, IRX3, CHAF1A, GLMP, MAP4K1, AC010654.1, C19orf81, ZFYVE1, HIGD2A, HSD17B4, RBM12, TNK2, LOC124906143,
FMNL2, MSANTD4, NPSR1-AS1, TRCR1, TMEM263-DT, ENSG00000267678, POLL, GPN2, STARD13-AS, CFAP36, PCBP2, PCNA, SNORA50C, XRCC5, EN2-DT, GMPPB, MIR191, IREB2, MSTO1, ZNF891, ENSG00000260475, CACYBP, ENSG00000247844, MT-TI, ENSG00000245904,
ATG16L2, NUCKS1, ENSG00000273217, H2AC16, EMSY, ARPC4, ENSG00000272205, MTERF2, MIR4754, MED15P9, BASP1, PEX5, TAP1, AC025287.2, C4orf36, SMPD1, ZNF529, PPP2R5B, TMTC4, CFAP144, RNU6-784P, NDUFS2, RDH10, LYPD1, ENSG00000269476,
ALKBH5, RPS23P3, ATP11B, UQCR11, ZNF10, CFAP206, LOC105369306, ENTPD7, SESN1, YARS2, WDR49, TMEM242, FLCN, PATL2, PPT2, MAP6, MIR3681HG, RNF43, LINC00941, FXR2, ENSG00000254454, KNTC1, ENSG00000268975, SNORD97, ENSG00000251298,
PCYT1A, ALDH4A1, TAF1B, BABAM2, AP002383.2, C6orf47, HLA-DPB2, ENSG00000279591, TMA16, KIF4A, GJC1, MED21, RIC1, PLIN3, KIAA0319L, GATM, ALDH6A1, NDUFS6, SNX29, CCNL1, ENSG00000274915, CEP192, RPL32, SLC23A1, PCCA,
GORAB-AS1, N4BP2L2, STMN1, BLTP2, RNF217, ZNF524, ENSG00000267740, RBPMS-AS1, SMAGP, HSFY1P1, LOC124906377, CCNT1, SKA1, ZNF14, GATB, MIR6739, MIR3180-4, PRR15, SNX1, FYN, EIF3B, SEZ6L2, TTC1, ZNF605, RAD51AP1,
PABPC1, CNOT7, ZMYM3, EIF3F, ENSG00000230530, DTNA, ISOC2, UCK2, FEN1, CHROMR, ENSG00000259788, LOC124901355, SELENOK, ANP32A, ENSG00000236936, FOSB, RPS23, CLASP1, WDR13, ADAT3, C9orf85, VIRMA-DT, FAM117B, C11orf65, SPOCD1,
SCAMP3, ENSG00000260565, TRMT5, ENSG00000263809, FAM199X, POU6F2, CLTA, CTNND1, ATP6V1H, RC3H2, NHLRC3, LINC01409, ENSG00000255254, TBC1D32, DNAJC9-AS1, VCP, KCTD4, LRP6, VPS52, LINC00910, EXO5, MSANTD2, EMG1, TRIM46, KTN1,
UVRAG, PHAF1, UTP23, MAPKBP1, LAMP1, PRDM10, KDM6B, AL031123.2, MPHOSPH10, PLCB2, NEU3, DNMT1, EP400P1, AC103740.2, PSME2, AL034428.1, AVPI1, PRR13, INAVA, ZNF554, OSBPL3, TAF3, RGS16, AP2A1, SLC38A2-AS1,
PMPCA, SPATS2, CFAP58-DT, DCTN1, B3GALT4, ASPHD1, MAP4, RRP9, TSPYL5, EPHA10, BTF3P6, FTSJ3, WFS1, WHR1, MT-TF, RER1, RBPJ, XRCC4, HSPA1B, TNIP3, SNORD70, FAM9B, DHX37, SOX2, MTMR11,
UGGT1, CREM, SLC25A23, EGF, STAM, GPR108, ENSG00000235354, TDG, ERAL1, LINC03100, MIR3178, ZNF410, MRPL15, C9, H3C1, DIABLO, AC002401.1, PSMA2, SPOUT1, PDZK1IP1, UNG, CEP164, BRMS1, LOC112267969, BPTF,
ZNRD2, MLST8, INTS11, ZNF25-DT, PSMD5, PEF1, ENSG00000224358, FAM218A, NICOL1, TRMT13, LIPE, EIF4ENIF1, ENSG00000259215, SLC12A5-AS1, RBM14, EOGT, SRGAP2C, ENSG00000273249, ENSG00000259867, TCOF1, WAC, FCHSD2, LAMTOR5-AS1, POLK, MED19,
HAR1B, CD320, ZDHHC8, MSX1, ENSG00000237854, PAQR5, AKR1C3, TFCP2, ABHD17B, EFNA5, MIR3659HG, ZFP42, PGRMC2, GLYR1, ATF6-DT, PSMD3, ACTN4, C1GALT1C1, POLR2K, YEATS2, SMG7, ZNF180, POLR2E, ENSG00000281010, SGPP1,
AC132872.1, BAG1, ABCC1, HCCS-DT, KRABD2, HEXA-AS1, ENSG00000224043, GK, STK4, ATP6V1C1, ENSG00000282996, TPRKBP2, ACBD5, NME1-NME2, TSPAN18, APTR, AC092810.3, DLX6, ENSG00000254854, ENSG00000196951, EEIG1, CASP8, CRB2, TMEM79, AKAP2,
MCOLN1, TEDC1, FRRS1, ENSG00000249898, NBR2, RBM15, ZRANB2-DT, TMEM65, RRP1, QDPR, TSPAN4, TRPT1, CLK2, FAAP100, AL121890.5, AP002770.1, NDUFB3, UBN1, ZBTB35, AC092941.1, ZC3H11A, DDX10, FGF14, SNORD114-16, SPECC1L,
ZNF850, SPTY2D1, ELP3, USF3, FER, STAT1, RN7SL116P, FKBP14, DHCR7-DT, DNAJA1, PA2G4, ZNF341-AS1, HNRNPUL2-BSCL2, ZNF142, ARNT, AC007403.1, NUDT21, KLHL6-AS1, LMNB1, PRPSAP1, GOLPH3L, KLHDC4, RN7SL333P, DRC2, CRELD2,
TDRKH-AS1, MIR7849, CIT, KIF20B, MIR301B, FBXL13, HAX1, DENND10, HTT-AS, ENSG00000235629, GAPDH, KRABD5, RNF225, ENSG00000215146, DYNLL1, GAN, SLFN5, CHKB-DT, AC091820.2, GTF3C3, BIN3, EEF1A1P23, ENSG00000261147, ZNF93, POGZ,
ENSG00000269514, AC083843.2, MIR3913-1, GALNT6, LZTFL1, LOC101929408, RPL23AP77, ENSG00000253543, RSPH1-DT, PGAM5, SNHG31, TFDP2, RASSF1, AC131235.3, MCC, C2CD2, WDR12, MIA3, RALGAPA1, MTR, PANK2, C12orf75, ENSG00000237436, EPDR1, DCTN3,
PPIL3, OSGEPL1, AATF, LINC01623, HADH, FGFR1, DYRK3, NARF-AS2, ENSG00000244560, GOLGB1, RIDA, CRLF2, ENSG00000225402, AC012508.2, MGRN1, ERI2, YTHDC1, ZNF695, NEXN-AS1, ENSG00000188365, AC005726.2, ADAMTS15, LMNA, CECR2, BCOR,
GNL2, ENSG00000271443, ENSG00000272192, AL513211.1, PMS2, ENSG00000259864, NPHP1, ENSG00000244541, EDA, NUP85, UROS, STAG3L3, ATG13, PLLP, SERPINH1, AL034349.1, ZNF331, VPS35, COG2, CCDC14, FGF18, FANCD2OS, TIMM29, AASS, RHPN2,
EEA1, RNU6-1090P, SNAP23, METTL9, CCNE2, KANSL3, BOLA1, CASD1, JAM3, TWNK, SUPT5H, NBPF12, DEF8, AMOTL2, PACRGL, ENSG00000255104, ETFA, URM1, ZBED3, MTERF4, P3H4, NFYB, COL1A2, GFPT2, ENSG00000255330,
RNVU1-19, GPHRB, PEX3, GGT1, COA6, ENSG00000249746, ACVR1, GHET1, C1QTNF6, ANXA6, CHKA, ANXA13, IGLVV-58, CKS1B, UTP18, MMP24OS, ARL6IP1, SLC1A4, HNRNPK, CCDC86, AC008764.6, RPS2P33, AC016773.1, RABGGTA, AC008440.3,
CCT3, DRC7, TRAF6, AL136298.1, HMGB2, NOTCH2NLA, MT-TL2, MT-ND5, SEMA4B, AC106037.2, LINC02615, ACOX3, ENSG00000196605, RSRP1, LRGUK, RNU7-27P, HMGN1, IL6ST, CDCA3, LOC124905013, PRKCE, EDRF1-AS1, NABP1, ENSG00000228015, RPL23AP76,
MICU1, TRIM45, CCNG2, OXR1, AC010327.5, ZBTB11, CD68, TBX6, IFT38, SMC4, TNRC6C, ANKRD17-DT, NGDN, GLYATL1-AS1, AC012409.1, TUFT1, INSR, LEMD3, AP000487.2, USP12, TMEM67, TCERG1, AC010271.2, LTN1, PIGW,
ATXN7L1, CDKL1, COQ10B, DLST, DEPDC1, PSMC6, AC093627.7, BOD1L1, AC135050.6, DMAP1, KCTD16, RNA5SP219, TPK1, PTRH2, TBC1D22B, AC008115.2, TRAIP, ENSG00000196826, RPF1, ADCY6, GTSE1, VCF2, CEP135, DUS4L, C20orf204,
AC069213.1, LARP4B, SERTAD3, GMDS, LIPH, CSNK1D, TBC1D9, PPM1K-DT, SMAD6, ENSG00000239332, RNY1, STIM1, SNORD9, OTX1, NUDT16L1, ERLEC1, AC134772.1, WRAP73, ENSG00000261242, HMBS, ENSG00000267002, RNU6-1299P, CTDNEP1, TCTA, AC021860.1,
MTIF3, TAF2, TM7SF2, SCAT8, MCM2, SLC25A13, ABCA10, OLFML2B, PROCA1, VPS9D1, SLC43A2, GET4, AC078850.2, FBXW8, UBE2L3, MSH3, ENSG00000225975, POLR3B, ENSG00000224078, ODF2L, PAIP2B, HOMEZ, AGPAT5, FANK1-AS1, DDX47,
TADA1, PLA2G15, ZNF202, MRPL57, LOC283683, ADTRP, COPS5, AC243585.1, POLR2J4, BAIAP2-DT, MPPE1, ENSG00000235083, UBAP2L, SESN3, SRPRA, ELF3, POLE3, ALDH3B1, CDCA7L, PPP4C, KLHDC3, MRPS24, SLC36A4, MEIS1, RTEL1,
AKR1C4, KIF1C, TMEM51-AS1, ZNF844, CLIP2, ATP5PD, FBXO17, LTBP3, MED6, FTCD, BRD7, COQ10A, NIPAL3, WHAMM, H2AC10P, AGBL5-AS1, TAAR5, PNPLA8, ARHGEF10, SEC22A, ZNF143-AS1, DIP2C-AS1, ENSG00000273155, NDUFC2-KCTD14, CDC50A,
PBRM1, SNHG33, FOLR1, ZDHHC12, FGF5, RPL11, PEX2, RAD1, IBTK, PRKAG2, WASHC2A, NLGN2, CDIP1, FBF1, SNORD116-27, TOR1AIP2, JSRP1, EFTUD2, SART1, MMP13, BBS12, NPM1, ITPRIP, ENSG00000258384, TBC1D12,
GSK3B-DT, C12orf74, SEC24A, SLC17A7, ENSG00000272931, HNRNPH1, G2E3, GNRHR2, LINC03146, ECD, DPH3, ACMSD, C19orf44, SEPTIN7P2, ADGRF3, LIG1, NECTIN1, SNORD94, BLCAP, ENSG00000256950, CHURC1-FNTB, ENSG00000216331, ENSG00000272662, SDCBP2, NDUFA12,
CEBPG, RPL10A, THAP8, CHD4, AC087239.1, AHCYL2, TM9SF3, CARF, ENSG00000215447, CDKN3, TKT, PMM1, ENSG00000225880, CD37, ZZEF1, ORC1, RBM47, LINC03123, AC023509.3, GRK4, METTL1, ENSG00000267174, KBTBD6-DT, AC245052.1, ROS1,
ISY1-RAB43, NUDT16-DT, TMEM135, DEPDC1B, SFXN5, ADPGK, UNC13B, LINC01537, ENSG00000257921, ENSG00000230166, AIMP2, DUS2, AC069185.1, TXLNG, ZWILCH, NDUFB4, GNG5, HINFP, KDM3A, PDLIM7, SNORA30, WDR62, HSD17B14, ZNF107, GPBAR1,
CYP39A1, KYAT1, AL359397.1, CPTP, ZBTB20, CEP350, NAA38, KLF10, AL139099.4, KCTD5, RN7SL418P, AC034102.3, TP53BP1, CENPC, ENSG00000231566, HNF4A, ENSG00000270839, DCUN1D5, TBL2, LINC01671, STXBP5-AS1, MED29, TBCD, RDUR, LOC100420027,
SNX11, ST20-MTHFS, ENSG00000167774, TUBE1, NXF1, YLPM1, ENSG00000249776, LOC100652758, SIAH2, CCND3, ZNF433-AS1, GOT1, TNFSF18, NUP88, MAP3K14, HAGHL, AC092925.1, ATAD2, AC233992.3, ZNF564, RNA5SP162, EDRF1-DT, FOXC2, ZC3H13, IGF1R,
SNRPC, MCRS1, TUBB, TMTC1, AHI1-DT, PADI1, MXRA7, CHCHD5, ZNF586, MAPDA, BBOF1, ENSG00000246982, LOC101928565, NAA40, TXNDC16, TTC36-AS1, SAXO2, AKAP1-DT, CAPN8, PTPRA, ENSG00000243402, PSMC2, ACP6, ZNF345, SLC46A3,
MRPL17, FAN1, TMEM205, SLC22A13, MTTP, HDAC4, LOXL3, AC020922.4, NDUFAF8, SRP14, HIP1, ENSG00000260774, VRK3, PRODH2, AL355001.2, CFAP221, TOPBP1, PYROXD1, CLSTN3, WDR70, PPP1R42, ENSG00000268266, GALNT7, RAB10, DPY19L4,
CDC20-DT, RN7SL650P, RNU5D-1, TP53TG1, UBN2, ZSCAN5A-AS1, NEDD4L, SCYL3, FAF2, RPL17, AC135178.4, EXOSC10, LINC03126, ENSG00000269859, ZNF223, ZNF568, TADA3, LOC100420899, ATXN2L, FZD1, ENSG00000233170, TBC1D19, THBS3-AS1, VWA3B, H3C6,
ZBTB9, SMIM13, CGRRF1, RPL27A, PSMD8, ESR2, ZZZ3, ZMYM2, PUSL1, NAIF1, CDH23-AS1, ZDHHC4, AL354919.1, INTS2, ENSG00000260173, IFRD2, SMIM7, CDC25C, CATSPERG, MRPL19, CEP290, FBXO24, RNU6-714P, TIGD7, CCAR2,
MIR3912, PDCL3, ENSG00000235790, LINC01431, NRXN3, AMN1, TTC17, STK10, SEPSECS, EFCAB11, LINC02331, ENSG00000224366, ENSG00000277108, TTF1, GABARAPL1, SLC60A2, SPAG17, SGO1, MEMO1, SUFU, BLOC1S1, WDR5, GSTA4, DNMBP, TOM1L2,
ENSG00000179101, SFI1, NOP58, C2CD2L, ZNF419, MIR194-2HG, GLI3, POLR3GL, NCOA5, CNGA4, NSL1, HOXA1, MFF-DT, OSCP1, LCLAT1, ENSG00000260247, HAUS5, SDAD1, GARNL3, CHEK2, C12orf57, MMADHC, KPNA7, TAF8, HLA-DQB1,
NF1, CS, SCAND1, SNED1, ECH1, EFCAB6-DT, CTU1, SIK2, TTF2, PGM1, LOC101927687, TGDS, ERBB2, LOC124904686, FANK1, MIER1, EIF4A3, DNAJC24, AC087388.1, SLC25A6, SNORD26, GPN3, OAZ3, GRPEL1, CDCA7,
HAUS2, SNORD116-26, PDE4B, TAMM41, RNA5SP252, NEU1, HK1, FKTN-AS1, STMP1, PIK3R4, FXYD2, ABCA15P, TEKT3, ENSG00000260233, DCAF5, PRKCSH, LINC00240, WAS, SNORA13, AC051619.8, KANTR, AC097065.2, RPH3AL, SNORA23, EAF1,
AHI1, CNTROB, ENSG00000277694, ENSG00000261832, CXorf38, FAM21EP, PIDD1, PDCD5, MPC1, ZNF253, ZNF101, SCARNA7, AC018653.1, ENSG00000275359, EIF3E, C2orf42, RAD9B, ACTR1B, KLF7, POLM, TMEM208, ENSG00000268750, DDX19B, NOL12, AL445649.1,
SSX2IP, MGAT2, ENSG00000159216, ENSG00000249494, RSU1, RIN2, STT3A, AXDND1, MRPL32, LINC02453, ENSG00000263934, C15orf61, PPP1R2, STK31, PHF12, KLC1, INTS7, ATP6V0A2, ATAD3A, FOXJ1, NMNAT1, AFTPH, ERCC6L2, FAM222A, LMCD1,
ANKRD2, TFIP11, CNIH3, TMEM123-DT, LCMT1, ADGRF4, PHC3, ENSG00000253582, SNORD116-10, AC231533.1, LINC00707, AARS1, HEMK1, PPM1G, BICRAL, GPX4, RAB30-DT, PMS1, MT-ND4L, CPA4, KPNB1-DT, TOPORS, ZC4H2, ASGR2, WWOX-AS2,
GRHPR, ENSG00000268790, TMEM41A, CACUL1, RPL10, GLA, M6PR, CFDP1, ZNF625, FAM47E, TSNAX, CA13, THYN1, ENSG00000273654, SNRNP200, TTBK2, AIFM1, SNORA50A, PAIP1, WEE1, IFT74-AS1, ENSG00000282827, FMNL3, NDUFA2, ZNF250,
ENSG00000236751, RNU6-92P, LOC124900407, METTL17, FAF1, RANBP3, RPS6KA5, DIAPH1, RIMOC1, PANK3, LOC644456, CASP5, SETD1A, SLC30A6, RN7SL2, DNTTIP2, ATP5F1B, MYH14, ZNRF2, AC064807.3, STYX, MEGF8, NAA50, MT-ND6, LPP,
RAB5C, SNRPA1, DNAJB2, ZNF207, PHF13, AC090527.3, AC126121.2, ACTMAP, NSD1, AP1G1, THUMPD3-AS1, ABCF1, ATP6V1G2, ZNF189, ENSG00000280187, MYLIP, TRAPPC12, C2orf76, TAF9, IER5L, RMND1, ANKRD42, STX19, ENSG00000271970, AC091133.1,
NOC4L, ATP8B2, ENSG00000242770, CLCN3, HLA-DRB1, AC012615.1, AC026726.1, MIR302A, ENSG00000256825, NABP2, YBX1, RHEB, TMED10, GCA, MAP2K1, MARCHF2, CUL4A, PIWIL2, OBI1, RPL34, EIF5B, RNU11, CYP2E1, AC005920.1, MT-TL1,
PARL, ID3, SNORD116-19, NONO, AC097372.1, PSMF1, LRP8, SKIC3, EOLA1-DT, C8orf33, RNASEK-C17orf49, CALR, IL11RA, SLC35E2B, ENSG00000279407, UBE2D2, FLYWCH1, ENSG00000250049, SNORD14E, MTMR12, METTL25B, RPP14, SDE2, HDGF, PHKB,
DIS3, ENSG00000226856, TPM1, SNX3, GABARAPL2, PYROXD2, LINC00261, XRCC1, PNISR, TBX3, SYAP1, RARS1, ZCCHC24, POLD1, MED9, CCDC159, SSNA1, S100A11, RPL34-DT, BCL2L15, GEMIN2, RNU6-531P, TMEM105, CAV1, SLC13A2,
AL663074.1, PSPH, TXNRD1-AS1, ZNF75A, AZIN1, PIGM, LTO1, QARS1, IVD, RABL3, LOC100506235, LBR, GPR155, MIR1278, EIF3H, ENSG00000228327, AP001652.1, ELP5, LEAP2, ITCH, EPG5, SULT1A1, BTNL12P, EGOT, LOC124906209,
KAZALD1, ADSL, CCDC59, RPL26L1, FLAD1, KIAA1217, HMGB3, CHD8, ENSG00000255139, MOSPD3, ZNF133, ALG3, LOC105371773, MGME1, USP36, MRPL49, LAMA3, ADSS2, AC080078.1, PICALM, HIVEP1, SCAMP4, NDUFS3, KCNAB2, ZNF329,
CUTA, PIP4P1, CEP152, ZNF16, RLIM, MRPS16, MAP3K10, MOB4, ENSG00000223797, TXNIP, TIMMDC1, PDPR, ENSG00000253552, GPANK1, AL592166.1, RNU6ATAC39P, EPIC1, MTATP6P26, RUSC2, ENSG00000267228, PUS1, PPP1R3F, SGIP1, ENSG00000152926, CC2D1A,
HNRNPA3, ANKS4B, RPL37A, COPS3, ENSG00000197670, VTRNA1-3, ZNF580, LOC124904048, ACTL6A, LAS1L, ENSG00000206145, ZNF174, ZNF724, ENSG00000228839, LRRC8B, RGS9, BBS1, SMIM36, ENSG00000280453, CYB561A3, RRS1, IER5, BHLHE41, ENSG00000261071, KCTD9,
LINC01315, NT5C2, COQ7-DT, LOC124902062, METTL3, WASHC2FP, CDK15, PDE11A, ENSG00000235635, COXFA4, MRPS7, TRAPPC3, SMARCA2, AL390719.2, MCM5, CLK3, CHKB-CPT1B, CENPE, STEEP1, ENSG00000116957, CREB3, CLP1, DBT, STRADA, CCDC106,
PRTG, E2F8, SLC7A7, ENSG00000280671, STARD9, NR1D1, BROX, GPR19, EFHB, CC2D2B, IMPA1, NR0B2, ADH1C, TMEM187, SIGMAR1, MRPL10, AC012506.2, IFFO1, SLC12A9, ENSG00000223653, RUFY2, ENSG00000262879, PEX11A, CARS2, UFD1-AS1,
LACTB2, ADAMTSL5, WDR11-DT, ARHGAP24, AC018742.1, MIR155HG, SEL1L, MED17, SCAF11, OARD1, WDTC1, CERS6, TRIM59-IFT80, POLR1C, SDHAP2, ARIH1, AL591845.1, RNU5A-1, ENSG00000258082, HELZ, DOHH, ENDOV, AIDA, DAPK3, CHD6,
ARID4B, CNNM3, ENSG00000245281, SHPK, UAP1, ENSG00000259003, SNRPFP4, DOP1B, GMPPA, CRYZL1, STAG3, COLGALT1, ENSG00000213904, ADAM15, SFTA2, BSDC1, SLC2A1-DT, TRNAU1AP, IKZF5, ROPN1L, SLC29A2, ENSG00000236053, NKAPD1, USP43, ENSG00000268133,
HNRNPU, SNORA4, PRICKLE3, ENSG00000271741, DZANK1, ERP27, FZD7, XNDC1N, ADPRM, ATXN7L3, PIGA, KDM3B, RBM11P1, ENSG00000259080, PHF1, RYR2, NOL6, CHST9, REV3L, GOPC, ATP5F1A, ENSG00000247324, NKAPP1, MIGA1, CDR2-DT,
NME6, ARID3A, NF2, TMSB4X, LRP10, ATP6AP1-DT, SYNE1, COX4I1, EIF3I, HMMR, SEMA6B, CFLAR-AS1, PSTK, LINC03143, SNORD99, AP3S2, RERE, CR1L, USP22, EPHB3, GDF9, RNU6-564P, ZNF436-AS1, AL162171.1, ABCG1,
ITGA7, RPAP2, WDR11, KBTBD7, A4GNT, AGFG2, CFAP96, LRIF1, CLINT1, KCNJ16, KHSRP, AL356441.1, NKX3-2, FAM114A2, PPP2R5D, NDUFS4, KTI12, NSD2, LINC01910, FAM204A, MKLN1, TMEM52B, SPATA2L, SEMA4G, UMPS,
AP1M1, AC006213.2, AC005759.1, TMEM167A, DHRS1, ARMC9, AC145285.3, ZNF563, KIN, ALG10, CXCL8, ADAM9, ANO10, AL606970.1, CLCN5, SLC35E1, CAPN10, PSMD14-DT, SNORD116-28, KLF5, PAFAH1B3, CLEC4OP, TNIP1, SKAP2, MLF1-DT,
POLR1F, CDK8, SLC34A1, USP34, ENSG00000260342, C22orf39, AC004160.1, YJU2B, SPG11, NAPA, ITGB6, JOSD2, ENSG00000267265, UPF2, PEX12, LDHB, RETREG3, SPINK5, SAMD4A, KIF15, RHBDD3, CCT4, TRA2B, HM13, GRHL2-DT,
GPBP1L1, ZNF551, BCL10, FANCM, AC087752.4, SNORD12C, CEP20, SLC35A1, LINC01559, ONECUT2, ZNF346, AC103724.3, ABAT, PSMD14, GPATCH2, SCN8A, SLC25A48, ENSG00000259316, DDX17, ANKMY1, ENSG00000260735, ENSG00000269026, ENAH, SMC1A, TMEM243,
SLC27A4, NUBP2, TTLL1, N4BP1, INKA2, KATNBL1, RYR3, MORC3, PLPP7, ENSG00000233836, CLDN12, PSORS1C1, SLMAP, ZNF718, PET117, HEATR1, RPL18A, KDM2A, SACK1A, CCDC163, PLOD2, LMAN2L, AP3M2, ENSG00000258924, ARMC10,
NPTN, SHF, DYRK3-AS1, NEK9, SAMD13, RMI2, ENSG00000150526, CREBRF, SLC38A9, TMPPE, LINC01285, SLC38A10, ALKBH3, LRMDA, MICAL3, BBC3, NTS, SUOX, ENSG00000282218, AHCY, NSMCE1, ADIPOR2, SRSF7, SCAMP2, AC007491.1,
ENSG00000188280, AP001330.4, STAMBP, EXOC1, MMP10, NUDT16L2P, EPC1, UBP1, SLC37A2, AL136982.3, PARD6B, CASKIN2, SMARCAD1-DT, PDE4A, WASF2, RNF216, SNORD116-24, GABPB1, RBIS, JMJD8, AP5Z1, CCNYL1, TASOR, MRM3, INTU,
PANK1, ADO, SF3A1, FRAT2, ENSG00000275395, TOR2A, AGRN, TRIM37, PAM, DDX46, LINC02577, AGAP1-IT1, PBX1, PNKP, PFN2, TIAM2, UBL3, FAM117A, FMC1-LUC7L2, DCP1A, EPHA7, MOSPD2, PPP6R1, ENSG00000262294, AL352984.1,
ENSG00000273345, KANSL1, PSMB3, MDH1B, EIF4A2, IGFLR1, TIMM10, IGF2BP2, GLCCI1, ITPRID2, ENSG00000272888, EXOC4, LGALS1, ENSG00000272104, HSPA5-DT, NXN, AC013394.1, DAP3, RANBP3-DT, ENSG00000256464, TRABD, PPP3CA, OGFRL1, DHX16, CYTIP,
MED18, RUVBL1, TTLL6, POLR3E, FICD, FBXO36, ZFP36L2, ARHGAP32, NFE2L1-DT, PVT1, CRK, MRPL3, ZBTB5, LUC7L2, SMARCC2, SP4, MYH9-DT, MMP7, STING1, AC243965.2, CBX1, FAM234A, COX6A1, ENSG00000279691, AL451070.1,
AC013565.3, SORT1, IP6K1, FOXRED1, ENSG00000237490, NVL, MRPL46, UBE4A, ZNF169, PACSIN2, ENSG00000245468, CCDC191, AL163953.1, XTBD1, GNL3, RNU6-375P, UBE2F-SCLY, TIMM50, DNAJC10, TUSC2, RPL23AP79, TIGD4, ITPR2, LSM8, CNOT6,
ATP6V1D, SNORA18, ENSG00000261485, MT-TK, EYA3, BAG2, IK, AL139142.1, FSCN1, FDPS, ITGB5, OTUB2, TROAP, ENSG00000230866, RGL2, FLVCR1-DT, ZPLD1, ECT2, RNF34, ORC3, LY6S-AS1, ANKHD1-DT, MAPRE3, OSBPL10, UCHL3,
UTP3, ENSG00000237021, MRPS35, WDR72, STOML2, TMBIM1, NET1, MVB12A, ATP2B1, TUBA1A, COQ4, TRIM36, TSNAX-DISC1, MXI1, AMD1, ENSG00000176222, GPD1, METTL23, CHURC1, RNF167, RABGAP1, MKNK2, NOC2L, Z82244.2, BCO2,
VPS37A, ACADVL, LYSMD4, CIZ1, ZCCHC17, GALE, YBX2, SEL1L3, NDC80, MPHOSPH9, NOPCHAP1, MINPP1, SNORD27, DCBLD2, H2AC13, VPS45, RBMX, PRKRIP1, RNF13, C9orf43, ARPC2, ITSN2, ENSG00000229388, ABCC5-AS1, TSEN54,
PARGP1, AC005912.2, SNORD60, SNORD5, DMXL2, OGFOD2, ENSG00000265818, SETD2, CCNL2, TSLIG2, MATR3, ZFAS1, GET1, PPIH, SEPTIN7P13, AL109614.1, LRRC3-DT, RN7SL132P, CHP1, IQCH, CALCOCO1, CLIC1, NXNL2, MAST4, ENSG00000274760,
ZNF785, AL109811.4, ENSG00000236200, A3GALT2, ACSL3, PSMC3, ATP5IF1, ENSG00000228175, ATP6AP1, UCP2, CAPN13, PFDN2, SYTL1, ENSG00000258728, ENSG00000144785, GPKOW, HMGB4, CCDC71L, ZNF500, HSF2, SLFN13, PYCR3, HINT1, RPS9, AC093911.1,
HNRNPD, TBC1D25, FAM120AOS, TJAP1, SLC25A42, ENSG00000255517, FRMD6, LINC02608, PDHX, TIPIN, TRBJ2-2, GAR1, MCM3AP-AS1, LOC791091, USP11, SPRYD4, ANXA10, FRA10AC1, ENSG00000267059, LGALS12, TMPOP2, AC099541.1, ENSG00000253618, NDUFB1, BLZF1,
LOC124905134, MFGE8, HSPD1, SMG1P5, SCMH1, MT-TH, CNTRL, GALNT10, POT1, PUS3, LOC646012, ENSG00000227014, SPAG16, CYP2R1, HSPA4, HAPSTR1, YWHAG, KLHL28, GMNN, GABPB2, RNU6-1, ZNF726, HSPB1, MRPL11, ANKLE2,
ISL1, PDIA4, NMT1, TPM3, DNAJB5-DT, DNAH9, PGAP3, RANBP10, EEF1G, PSMA6, GLS, SF3A3, ZDHHC13, ENSG00000267179, DZIP1L, ENSG00000228323, PSMB5, CKAP2, LEO1, ENSG00000259109, ZNF248, TMEM54, WDR35-DT, MIR4498, WEE2-AS1,
RFX2-AS1, UPP1, ADPRS, ISY1, TMEM198B, FCRL2, ENSG00000219608, BRME1, SSU72, ENSG00000270694, LINC02863, TMEM250, SIN3B, ZNF775, L1TD1, PPP1CC, ACTN1-DT, RNA5SP268, CBX6, CREB1, MLF1, CCNYL2, OAZ1, RN7SL570P, STARD3NL,
C7orf57, BRIX1, VPS53, ACKR2, CIAO2B, ENSG00000254197, SARS2, SLCO4A1, CLCF1, LOC158434, TRBV12-5, TRIM11, FAAP24, NQO1, UBQLN4, UGT2B11, SUN1, ENSG00000267340, RBKS, MT-TR, MIRLET7F2, MALAT1, PCNX4, SHKBP1, GPHRA,
RPL22, F12, TBC1D23, AGO3, LARP4, THADA, CLIP4, TLCD3B, ANKRD39, LOC107985792, RNU6ATAC32P, MFSD11, INO80, TLCD1, MIR4503, RNF121, RPS6, ANGPTL3, DPY30, EIF4E2, TRIP10, KLHL7, TJP3, FTLP8, AL133410.1,
ENSG00000264187, AL360012.1, MIR5188, BAMBI, UBE2B, ZNF772, ITPRIPL2, SLC15A4, LINC01303, SHISA4, FOXP1, TXNL4A, FHL2, ENSG00000279592, RBM25, INF2, LINC02356, DCPH1, TIMELESS, B2M, CRLS1, EFL1, SNORD6, SCLT1, LOC100288637,
AC114488.3, FHIP1B, CUL5, ANAPC13, TRMT61B, PTDSS1, ENSG00000260000, STAT5B, AC138207.4, AL592148.3, NSUN6, CDK12, PGLS-DT, BRIP1, TAPT1, GEM, ATP5MK, LINC02015, HSPA2, MIR3181, MKLN1-AS, GLUD1P3, AGR2, DBR1, MARCHF5,
LINC02777, TTC33, PHF3, VN2R10P, NARS1, XPO5, MSANTD3, AC024060.1, SLC35D4, UBAP1, SYCP2, AC010834.1, BTD, UHRF1, HGH1, EMC9, ATP5MC1, MTF2, AC008735.2, KLHL27, SLCO5A1-AS1, SERPINA4, PBLD, MIPEPP3, ENSG00000159239,
ENSG00000228481, RNF135, ENSG00000282870, HDAC2, AL451085.1, LOC100287148, B9D1, HSD17B7, ZRANB3, CARD6, PSMB1, RNU6-107P, AL731577.2, TMEM222, ENSG00000239523, ZXDC, EPB41L1, EMC2, ENSG00000256646, CHERP, JTB, MIR103A2, CRELD1, USO1, LOC100419318,
ENSG00000283590, RPL23A, ENSG00000277568, NEDD8-MDP1, ZNF436, YAE1, EEPD1, TNFAIP1, TRIM23, ZNF66, AL592071.1, MIR676, MYO5B, ZNF826P, PHC1, TRAPPC10, MAP3K9, OPTN, RANBP2, TPX2, MED15, ENSG00000236617, SDHAP1, DYRK1B, MFSD12,
MRPL48, LOC124902453, ENSG00000228415, DRC8, AC003991.1, WDR45, SNORD63, RAE1, NPHP3, HSD17B12, TENT5C, MICOS10-DT, AC093503.1, ENSG00000255947, ZNF878, ZNF644, ACAD10, POLR2J3-UPK3BL2, MBTPS1, ENSG00000257303, HCFC1, DNAJC3-DT, DKK2, LRATD2, PHAX,
MITD1, RSPH1, EPS8, ZWINT, ENSG00000224579, TNPO2, CEP70, RPL35, SDR39U1, PRMT1, LINC02068, SGK2, CINP, OR1AB1P, CDH17, DUTP3, BTN3A3, IQGAP2, NCAPD2P1, FBXW2, NFKB2, MBNL2, PAQR7, RN7SKP192, BUD13-DT,
LOC101928994, FSD1L, CTNNA1, ENSG00000273062, CRKL, TMEM101, SLC25A37, OSTC, ZNF833P, PABPC4, YY1AP1, ZNF675, MKRN1, CCM2, LOC100996437, C3orf38, PAFAH1B2, USP15, GOT1-DT, SLC25A28, ZNF565, POLD4, TAS1R1, ENSG00000232874, ORMDL1,
CTNS, KLRG1, PRDM4, PAFAH2, CEP85, AKR1B10, EIF2AK3, PALB2, ETFB, ZNF736, PIK3R1, UBIAD1, SDCCAG8, ENSG00000270604, ENSG00000254638, APLP1, HPS4, MRPS23, EPM2AIP1, AC123595.1, SLC25A12, UBC, YWHAB, STAG3L4, MYOF,
GTF2H1, TRAFD1, MTM1, MRPS18C, ENSG00000259657, DHDDS, ANO8, CDC42BPA, JAK1, EMP1, SNORD114-23, MED22, ROGDI, ELL3, PTCD1, AC092720.1, ARL17A, SP2, MRPL36, FEM1A, THAP5, PTX3, COG8, AKNA, ENSG00000258790,
TSC1, UBE2O, APELA, ENSG00000267395, CALU, ICAM2, PIGG, NTNG1, KAT14, ZSCAN21, PDCD10, RBM19, GRHL2, ENSG00000271119, SGO2, SIX1, RAD9A, ARMC1, EIF3K, ENSG00000283627, TRIM26, SEC14L1, PIM3, NT5DC3, ZNF100,
KIF12, SULT1E1, ENSA, DDX5, SEMA4F, IGSF8, DNAI7, ENSG00000270269, SLC14A1, UBR2, PCYOX1L, IPO4, HYAL2, MT-TM, CLEC16A, MSMO1, BRCA1, FBXO8, RIC8B, TRMT10B, PSMB8, NSMCE1-DT, H2BC15, ZNF627, ENSG00000262481,
PUF60, ENSG00000259641, TAF1A-AS1, LOC124900268, FZD2, COPB2, PMEL, LIAT1, C2orf69, AC034229.4, ZNF462, PRKAR1A, CPSF4, USP9X, CHN1, WBP11, ABI1, TMEM231, NCR3LG1, ATXN2, ZNF594-DT, DPY19L2, ANKZF1, CCDC57, PSMD1,
NR2F1
